# Cardiac Muscle Cell Heart CL:0000746

Organism: Mus musculus
Source: Enrichr library Tabula Muris
Set type: marker genes of a cell type
Resource: https://tabula-muris.ds.czbiohub.org/

Genes (88):
Obscn, Cpt1b, Slc47a1, Hspb7, Dsp, Tnnc1, Lmod2, Ldb3, Adprhl1, Popdc2, Actn2, Ank1, Popdc1, Dhrs7c, Kcnk3, Sbk2, Synpo2l, Smpx, Fitm1, Txlnb, Kcnj3, Csrp3, Ppp1r3a, Abcc8, Mypn,
Rpl3l, Nrtn, Ppp1r14c, Mlf1, Asb11, Mylk4, Yipf7, Myom1, Sgca, Chrm2, Mtus2, Cmya5, Myoz2, Nrap, Kcnj5, Xirp2, Tcap, Srl, Tecrl, Hrc, Art1, Tnni3k, Mybpc3, Nppb, Myh7,
Mylk3, Lrrc2, Alpk2, Fsd2, Pgam2, Frmd5, Ckm, Trdn, Scn5a, Myl1, Ankrd1, Hspb6, Xirp1, Ryr2, Trim63, Smyd1, Myocd, Klhl31, Trim54, Dsc2, Mov10l1, Tuba8, Ckmt2, Sgcg, Pln,
Asb14, Cited4, Plin5, Apobec2, Myom2, Hhatl, Lrrc10, Syngr1, Corin, Myo18b, Kcnj11, Itgb1bp2, Fhod3
